PMC4498995 F2
Homo sapiens, Enrichr library PFOCR Pathways 2023

Study: PMC4498995
Set type: genes read from a pathway figure of a published paper
Resource: https://pfocr.wikipathways.org/

Genes (17):
- ABCC2 (ATP binding cassette subfamily C member 2)
- ABCC3 (ATP binding cassette subfamily C member 3)
- ABCC4 (ATP binding cassette subfamily C member 4 (PEL blood group))
- ABCG2 (ATP binding cassette subfamily G member 2 (JR blood group))
- CYP1A2 (cytochrome P450 family 1 subfamily A member 2)
- CYP2E1 (cytochrome P450 family 2 subfamily E member 1)
- GSTM1 (glutathione S-transferase mu 1)
- GSTM2 (glutathione S-transferase mu 2)
- GSTP-PS
- GSTP1 (glutathione S-transferase pi 1)
- GSTP2
- SULT1A1 (sulfotransferase family 1A member 1)
- SULT2A1 (sulfotransferase family 2A member 1)
- SULT2A4
- SULT2A5
- SULT2A6
- UGT2B15 (UDP glucuronosyltransferase family 2 member B15)
